Relations of Homo sapiens KIF1C in MSigDB transcription factor motif sets, through Pathway Commons

KIF1C has its expression controlled by CDX2; EGR2; ESRRA; ETS1; HNF4A; ITGAL; MAZ; NFE2L1; PAX4; POU3F1; PPARA; SOX9; SP1; SREBF1; TCF3; TEAD1; TFCP2; VDR; ZEB1.